Organism: Schizosaccharomyces pombe
Source: Gene Ontology annotations
Aspect: biological process
Evidence codes: IBA biological aspect of ancestor; IEA electronic annotation; ISO sequence orthology; ISS sequence or structural similarity

Genes annotated directly (8):
- cbr1 (cytochrome b5 reductase): involved in, ISS; IEA
- dph1 (diphthamide biosynthesis protein Dph1): involved in, IEA; ISS; IBA
- dph2 (diphthamide biosynthesis protein): involved in, IEA; ISS; IBA
- dph3 (diphthamide biosynthesis protein Dph3): involved in, IEA; ISS; IBA
- dph4 (diphthamide biosynthesis protein Dph4): involved in, IEA; IBA
- dph5 (diphthine synthase Dph5): involved in, IEA; ISO; ISS
- dph6 (endoribonuclease): involved in, IBA; IEA
- dph7 (WD repeat-containing protein): involved in, ISO; IBA; IEA

GO term: protein histidyl modification to diphthamide
The modification of peptidyl-histidine to 2'-(3-carboxamido-3-(trimethylammonio)propyl)-L-histidine, known as diphthamide, found in translation elongation factor EF-2. The process occurs in eukaryotes and archaea but not eubacteria.
Identifier: GO:0017183
Synonyms: peptidyl-diphthamide anabolism from peptidyl-histidine; peptidyl-diphthamide biosynthetic process from peptidyl-histidine; peptidyl-diphthamide formation from peptidyl-histidine; peptidyl-diphthamide synthesis from peptidyl-histidine
Parent terms: is a protein modification process
